GO0048732 gland development
Mus musculus, miEAA, miRWalk GO mature

microRNAs (2):
- mmu-miR-124-3p
- mmu-miR-375-3p
